# Majeed Syndrome

Organism: Homo sapiens
Source: Enrichr library Elsevier Pathway Collection
Set type: genes taking part in a curated pathway
Resource: http://www.transgene.ru/disease-pathways/

Genes (29):
CASP1 CCL2 CHUK FOS IKBKB IKBKG IL1B IL6 IRAK1 IRAK4 JUN LPIN2 MAP2K3 MAP2K4 MAP3K7 MAPK1 MAPK8 MGLL MYD88 NFKBIA NLRP3 PYCARD TICAM1 TICAM2 TIRAP
TLR2 TLR4 TNF TRAF6
